Compounds and their targets, Probes & Drugs
Organism: Homo sapiens

PD228154: HTT (biochemical pActivity 6.25)
PD229772: HTT (biochemical pActivity 6.25)
PD230729: HTT (biochemical pActivity 6.25)
PD234037: HTT (biochemical pActivity 6.25)
PD226171: HTT (biochemical pActivity 6.25); MAPT (biochemical pActivity 5.05)
PD226342: HTT (biochemical pActivity 6.25); POLB (biochemical pActivity 6.25); RORC (biochemical pActivity 5.6)
WAY-273175: HTT (biochemical pActivity 6.3)
PD227703: HTT (biochemical pActivity 6.3)
PD229513: HTT (biochemical pActivity 6.3); AMPC (biochemical pActivity 4.4); ATM (biochemical pActivity 5.15)
Methyl 4-(1H-imidazol-1-yl)benzoate: HTT (biochemical pActivity 6.35); RORC (biochemical pActivity 4.6)
PD229060: HTT (biochemical pActivity 6.45)
PD226064: HTT (biochemical pActivity 6.45); MAPT (biochemical pActivity 4.45); POLB (biochemical pActivity 5.05)
PD227853: HTT (biochemical pActivity 6.45); RORC (biochemical pActivity 5.5)
PD228784: HTT (biochemical pActivity 6.5)
WAY-301188: HTT (biochemical pActivity 6.85)
PD243259: HTT (biochemical pActivity 6.85); FTL (biochemical pActivity 4.5)
PD227492: HTT (biochemical pActivity 6.95); NS1 (biochemical pActivity 5.9)
WAY-324168: HTT (biochemical pActivity 7.0); MITF (cellular pActivity 6.44); PAX8 (cellular pActivity 6.26)
ANGUIDIN: HTT (biochemical pActivity 7.0); TIM10 (biochemical pActivity 4.51); RORC (biochemical pActivity 8.15)
PD228247: HTT (biochemical pActivity 7.05); KDM4E (biochemical pActivity 4.75)
PD227905: HTT (biochemical pActivity 7.05); LMNA (biochemical pActivity 8.0)
PD229968: HTT (biochemical pActivity 7.5)
PD232158: HTT (biochemical pActivity 7.5); NPSR1 (biochemical pActivity 4.6); IMPA1 (biochemical pActivity 4.55)
HTT-D3: HTT (biochemical pActivity 8.1)
PD217795: HTT (cellular pActivity 4.98)
HSL119: HUNK (inhibitor)
BI8626: HUWE1 (biochemical pActivity 6.05)
PD193985: HYPBA1 (inhibitor; covalent)
PD217150: IAP (biochemical pActivity 4.84); CA2 (biochemical pActivity 7.24); ALPL (biochemical pActivity 4.04)
ML259 Analog: IAP (biochemical pActivity 4.86); ALPL (biochemical pActivity 4.2)
PD242651: IAP (biochemical pActivity 5.01); ALPL (biochemical pActivity 4.52)
PD246558: IAP (biochemical pActivity 5.61); NT5E (biochemical pActivity 5.67)
Monopotassium phosphate: IAP (biochemical pActivity 5.61); SLC34A1 (cellular pActivity 4.41)
PD231883: IAP (biochemical pActivity 6.14)
ML259 Analog: IAP (cellular pActivity 5.64)
ML259 Analog: IAP (cellular pActivity 5.82)
PD086197: IARS1 (biochemical pActivity 6.74); ILES (biochemical pActivity 5.1); LARS1 (biochemical pActivity 6.0)
GSK189015A: IARS1 (inhibitor; biochemical pActivity 5.84)
chlorfenethazine: ICAM1 (biochemical pActivity 4.55); ITGAL (biochemical pActivity 4.55); ITGB2 (biochemical pActivity 4.55)
PD145742: ICAM1 (biochemical pActivity 4.61); ITGAL (biochemical pActivity 4.61); ITGB2 (biochemical pActivity 4.61)
